# ZNF443 (zinc finger protein 443)

Organism: Homo sapiens
Source: ChEA3 tissue library, prostate
Content: genes co-expressed with the factor in samples of this tissue

Co-expressed genes (300):
CRNKL1, ZNF887P, RBM12, ZNF92, ZNF107, TOMM70, ZNF420, TFAM, RHOT1, ZNF304, ZNF146, ZNF138, RAD54B, SRSF1, EXOC5, SNX4, NUP133, ZNF799, TRIM37, ZNF14, FANCM, POLA1, PHF6, EIF1AX, POLR2B,
CCDC138, ZBTB33, ZNF845, ZNF627, CAND1, ZNF749, ERI2, UTP18, INTS2, FANCB, AFG3L2, SAXO6, ARL6, CCNT1, MTFR1, NOL11, CUL5, MRPS35, NARS2, TOM1L1, OPA1, ZNF625-ZNF20, ZNF678, CENPU, BAG4,
ZNF823, PPAT, CUL4B, ZNF41, TRMT10C, RAD21, ZNF607, NEK4, SELENOI, ZNF17, VBP1, APPL1, SMU1, NUP107, NDUFS1, CBX1, DLAT, ABHD10, C2orf69, TMEM135, ZNF148, CBX3, CCT2, COPS3, ZNF256,
PDHX, GABPA, PPFIA3, MAGOHB, MRS2, OSBPL8, SLC39A9, RRN3, FAM76B, INTS8, RAD51AP1, CTDSPL2, TOP2B, AASDHPPT, DHX40, BBS10, RANBP6, GRSF1, PARPBP, RBBP9, ZNF254, ZNF664, DENR, CCNE2, ARMC1,
IMPA1, MRPS30, ZNF12, DCUN1D1, ZNF112, TTC41P, UHMK1, RRM2B, ZNF700, DNA2, MIER3, PRELID3B, EIF3E, NUP205, MFN1, KBTBD7, JADE3, NBN, POT1, SET, FRG1DP, FASTKD5, TMEM70, SINHCAF, GNPNAT1,
TSFM, ZW10, NAA50, UBE4A, DCK, CCT8, DSCC1, AP1AR, HAUS6, GPR180, ERCC6L, SP3, XPO4, FIGNL1, RPAP3, CDC23, API5, FANCF, FAM199X, TTC21B, CLNS1A, AAGAB, BLTP3B, TFRC, NACA,
THAP5, POLR3F, CTPS2, MTNAP1, ZBTB6, TMED2, LARP4, TOPBP1, VMA21, HLTF, CCDC43, PRKAA1, PBK, ZFAND1, CCSAP, INTS13, GDI2, GTPBP10, CIAO2A, TMPO, SLC25A15, CNOT7, YES1, LEMD3, IQCB1,
MOB4, ZNF770, MRPL35, IPO7, RNF14, ZNF252P, ZNF260, ZDHHC20, ZNF543, MAD2L1, SMAD5, NDUFA5, GTF2E1, KNL1, LARS2, OXR1, CTD-2561J22.2, ELMOD2, GPAM, CAPRIN1, NUDT21, GRPEL2, AP5M1, SCML2, EIF4B,
MAP2K6, ANKRD46, TWF1, MATR3, ERGIC2, ACTL6A, SRP9, ZNF180, POLR1B, PDHA1, AQR, MRPL19, ATP6V1A, PPP1R3D, FAM114A2, HNRNPK, ARL6IP1, SLC25A13, PRRC1, MTERF3, ZBTB14, MFAP3, ETNK1, HSPD1, TIPRL,
ZNF682, ADNP2, G3BP1, HMGN1, BTBD1, LIN9, STK26, CEP97, ZNF24, SUZ12, NFXL1, KIF15, POLQ, FBXO28, ABCB7, NDUFV2, ATP11C, RIOX2, THOC1, CCDC117, SLF1, CCDC47, PSMD10, NECAP1, DHX9,
ZFP91, ADO, KNSTRN, NDC1, PUS7, RMND5A, XPO1, POLR3B, DBF4, STARD7, KIAA1586, FH, CBX2, SOCS4, TAF9B, ETAA1, MBLAC2, PPA1, PIK3R4, KLHL23, ATL3, SUDS3, ZFP62, UBR7, GPN3,
FAN1, KLHL9, TTK, UTP23, TBK1, COX11, RMI1, RAP2A, DNMT3B, COPB1, ZNF709, AIFM1, ALG10B, DCLRE1A, WDR3, NSF, MAK16, TP53RK, CENPQ, ZDHHC23, SLC25A46, CDK5R1, AZIN1, UBE3A, PPP4R2
